Gene list: hsa-miR-3140-3p
Species: Homo sapiens
Database: Harmonizome dataset TargetScan Predicted Conserved microRNA Targets
Link: http://www.targetscan.org/cgi-bin/targetscan/vert_70/targetscan.cgi?mirg=hsa-miR-3140-3p
Set type: microRNA
Association: target gene-microRNA associations predicted using conserved miRNA seed sequences
Measurement: association by computational motif search

Genes (626):
CHMP1B, SARAF, CAB39L, TMEM201, ZFP42, MEX3A, SLC16A12, F2RL2, SPHAR, TRPM8, MPP1, ZFAND4, RORB, AKAP19, ATG2B, KRTAP4-3, ICA1, MUC22, ASH1L, PPP1R3B, PAK6, CHD4, RNASEL, TSPAN9, YME1L1,
HERC4, PCDH10, RBM15B, RHBDD1, RERE, FLT3, CRK, GALNT3, PRDM6, EPB41L1, AFTPH, SENP1, KL, SLC2A1, ARHGAP42, PPP4R3A, STXBP5L, UBE2O, FSTL4, UBE2G1, KCNK13, LINC03122, WNT2B, TMEM215, CDCP2,
SDK2, CTNNA2, NEGR1, AP2B1, SSX2IP, HS3ST2, SLC46A3, ADAM12, SENP5, PEX5L, PRPS2, CPLX4, ANKRD6, ZFPM2, MTCP1, DAZL, SLC6A6, PURB, OTX1, ZNF398, POU4F1, ARMC8, IGDCC4, TLCD3A, FOXN3,
MATN1, UBE2B, VTCN1, USP13, SLC16A4, LEMD3, IRF2BP1, AMFR, MYEF2, PDP1, DAZ3, DAZ1, CAV2, WDR26, SIAH2, VCP, MYO5C, MTURN, LAX1, PLCE1, CMTM3, DAZ2, DAZ4, ICA1L, PABPC4,
ZMYM6, CLCN4, GRIA3, SFRP1, BICRAL, CXCL11, HOXA1, C19orf81, GRIP2, HDAC8, SRR, AKAP11, S1PR3, BECN1, ZCCHC17, TRARG1, MAGI2, ZSWIM6, WDHD1, GNRHR, VTI1A, EMB, ARHGAP26, B3GNT5, AEBP2,
THRB, ZNF740, ZNF197, NAALADL2, SMURF1, MAP3K21, GPR137C, FAM120A, TRHDE, ANK1, CILK1, EPHA5, FBXO9, JAM3, SOS1, RB1CC1, EPHB2, PTPRT, EIF5, DLX4, REPS2, ADCY9, TXNRD1, GABRA1, XKR6,
PJA2, SEMA3C, STK39, HECW1, MSL1, UBE4A, LLGL1, KCTD20, VAMP4, ZSCAN18, SETX, SEMA6A, CHST11, SIX3, IPMK, RECK, TENM1, TMEM208, SLC2A4RG, SNX30, YIPF4, AFAP1L1, KDM7A, UNC5B, FMOD,
C11ORF48, NAA20, FAM120C, PIEZO2, SLCO3A1, CCDC186, MOB3B, POP1, CEBPG, MTF1, RNF170, ST8SIA4, MIER1, ZSWIM4, HS2ST1, DNMBP, MLLT11, DDHD1, SLC16A14, MMAA, ASF1B, DHTKD1, FCRL4, MAP1B, TAF7,
OPHN1, RALB, PODN, NMT2, FAM219A, SMDT1, CPLX2, PTCHD1, XPO1, ARL4C, GDF5, TLCD5, NALF2, UST, ASB8, TNC, ADGRB3, TOB2, ELOVL2, CR1, NHSL3, CDH6, KANSL1L, ELL2, CYBRD1,
AFF4, UNC5D, TAB3, AMN1, CRTC3, CACNA1I, AAK1, NRIP1, FOS, EIF3B, CRLF3, TNFAIP8, FBXL2, ATG12, IRAG1, LANCL2, IL17RD, TRIO, MOSPD1, INSIG2, STK17B, KRABD4, DDX5, ZC3H12C, TCF7L2,
LNPEP, PDPK1, NCOA4, SKIDA1, PHOX2B, TMBIM6, UNC13A, USP14, MEX3C, WAPL, H2AZ2, DIPK2A, BMPR2, AFF3, NEUROD1, MYT1L, HS6ST1, PRPF40A, TRAPPC6B, HTR1D, GSK3B, FZD3, ZDHHC3, RIC3, G3BP2,
KCNIP3, ELMOD2, HAND2, CCDC198, CHST3, PITX2, PLPP3, TMEM184A, SHROOM2, SNX27, PHF8, OTP, WASHC2C, WDR82, RBL1, CDC42, SMAD3, ADARB2, CKM, ATP10D, ZBTB18, WASHC2A, ZNF654, SHISA6, RANBP2,
ZBTB7A, SKAP1, BRCC3, MAPKAPK3, ACBD5, PLEKHH1, GOLGA3, LRRTM4, ST13, IRS1, PPM1F, SPOPL, SOX9, SHC3, ABI2, HS3ST3B1, BACH2, AQP9, DOLPP1, RBMS3, KGD4, INTS6, CYP26B1, CDK6, COG5,
PCGF5, ANGPTL4, TPM3, TMED5, UBE2S, PPP1CB, PHACTR2, NIPBL, SLC5A3, PCDHA12, PCDHA11, ZDHHC5, MAML1, TACC1, PCDHA10, PCDHA13, PCDHA5, PCDHAC1, PCDHA8, PCDHA9, TOX2, MEDAG, PCDHA3, KANK4, CREBZF,
BBS12, PCDHA4, PCDHA7, PLA2R1, PCDHA2, PCDHA1, PCDHAC2, PCDHA6, ETS1, SPEG, MYH10, NOVA1, TTC28, SNX6, KIAA1549, RNF150, CABP7, LRP4, SDR16C5, TTC39C, POLD3, PLD5, TET1, RALGPS2, GLUD1,
KCNAB1, PPM1A, CAMTA1, MYNN, TMEM237, VCF1, NDUFAF5, HOXC5, PCGF3, TMEM150C, TRMT9B, SOCS6, CNTNAP2, JCAD, ESRRB, MYO16, FAM117B, MORC4, FBXW7, SPTY2D1, PCLAF, MDGA2, KIAA1217, MYRIP, MTSS1,
GLDN, ABHD15, SMCHD1, LRRC4, POMT2, GNS, SHC4, MED1, ELAVL2, TSC1, CTDSP2, ZNF516, TRA2B, EIF4E, RSKR, PRELID3B, PHKB, ABCC4, EYA1, GUCY1A2, ILF3, ZKSCAN1, ZBTB44, ADARB1, LENG9,
NAGS, CPNE8, MBTPS2, GPC1, RAP1B, PDZD2, THAP3, SLC35B2, FAM3C, AICDA, CEP85L, BSDC1, ROBO1, CELF2, PCDH17, GLUL, MYO10, DCAF8, PEG3, ATP1B4, TULP4, SHF, SYNC, PRKG1, FAT3,
LRRC8B, PPP3CA, MYORG, NFATC1, C1orf21, NFIX, ELAVL1, ENOSF1, SLC17A4, CUL2, CREBBP, AP3M1, ZFHX4, RBBP9, USP24, FREM2, CASKIN1, UBE2QL1, FAM149B1, LMLN, VASH2, FOXK1, PDS5A, FXR1, ARK2C,
PPP2R3A, FAM133B, RBFOX1, SCRN1, GFRA1, RBM18, CTTNBP2NL, AIMP1, RALGAPA2, CFAP263, RIMBP2, SPRED1, SS18L1, MCL1, FGD6, STK38L, ETV3, ZRANB1, SNX18, TIAL1, MTUS1, INHBB, ZNF385A, AQP2, RABEP1,
CTDSPL, CBFA2T3, FAM204A, EHF, ZNF618, MDGA1, PPP1R9B, NUP50, PDE4D, CELF3, NETO1, SERINC5, RBMS1, EBF1, TXLNB, KIAA0232, AFDN, FAXDC2, ZNF25, WIPF1, NSUN4, KLF12, AKT2, RAPGEF5, RAB35,
MINDY2, CBX5, B3GALNT2, GTPBP1, TLCD4, HMGB1, HDAC4, SAMD12, BTRC, OXSR1, C3orf70, ZMIZ1, FZD4, DENND1B, SEMA3G, ARFIP2, TFRC, TNRC6B, SEPTIN11, CCND2, GNAI2, BCL2, SCNN1A, NRK, HNRNPA3,
SPATA13, ANKRD12, SV2A, CAMSAP1, RAB39B, KPNA1, PRTG, SLC5A7, MED12L, SP1, CUL3, PLEKHA6, SMAD4, MTPAP, NACC1, ARL5B, ZFX, GTPBP10, PLEKHM3, SPPL3, TNRC6C, KLF3, IGF2BP1, OSBPL3, FAM199X,
ZBTB43, PCLO, SYNCRIP, NPTX1, CREBRF, SH3TC2, GABRB2, MYO5A, SLC24A2, TSPYL1, KIAA1210, ZNF24, UBE2H, LMO4, TENT4B, WNT5A, ZFP91, CACUL1, FBXO28, TIA1, FRMD4A, TSHZ2, CCDC6, USH2A, ATRN,
SGCD, PLXNA2, MAP3K2, MACC1, HLF, ZBTB34, PLCXD3, CHIC1, TAOK1, PPM1E, TP53INP1, VAPA, KCNQ3, SHE, LPP, TRAF6, NUFIP2, SSH1, SPRY4, KCNN3, C5orf24, SYNJ2BP, ZBTB39, CNOT6L, TLCD2,
LDLRAD4
